Set: Congenital Hypotrichia
Species: Homo sapiens
Database: Harmonizome dataset DisGeNET Gene-Disease Associations
Link: https://www.disgenet.org/browser/0/1/0/C4721530
Set type: disease
Association: gene-disease associations curated from genetic association studies
Measurement: genetic association by data aggregation from genome-wide association and other genetic association studies

Genes (19):
CDH3, BCS1L, LIPH, DSG4, GPRC5D, RASA1, DSC2, ST14, CST6, SOX18, LPAR6, HRAS, GPRC5C, HOXC13, EDA, KRT25, DCAF17, DSC3, DSP
